Cell type: Rheaume et al.Nat Commun.8, Retina
Species: Mus musculus
Database: CellMarker 2.0
Cell Ontology: CL:0000740
Papers: Single cell transcriptome profiling of retinal ganglion cells identifies cellular subtypes. Nature communications 2018 (PMID 30018341)
Tissue: Retina
Condition: normal

Marker genes (12):
- C1ql2 (complement component 1, q subcomponent-like 2): single-cell sequencing (PMID 30018341)
- Ccn4 (cellular communication network factor 4): reported as Wisp1; single-cell sequencing (PMID 30018341)
- Cdh9 (cadherin 9): single-cell sequencing (PMID 30018341)
- Fam89a (family with sequence similarity 89, member A): single-cell sequencing (PMID 30018341)
- Gpr39 (G protein-coupled receptor 39): single-cell sequencing (PMID 30018341)
- Mkrn2os (makorin, ring finger protein 2, opposite strand): single-cell sequencing (PMID 30018341)
- Myl4 (myosin, light polypeptide 4): single-cell sequencing (PMID 30018341)
- Otos (otospiralin): single-cell sequencing (PMID 30018341)
- Rnase12 (ribonuclease, RNase A family, 12 (non-active)): single-cell sequencing (PMID 30018341)
- Saa2 (serum amyloid A 2): single-cell sequencing (PMID 30018341)
- Spon1 (spondin 1, (f-spondin) extracellular matrix protein): single-cell sequencing (PMID 30018341)
- Tg (thyroglobulin): single-cell sequencing (PMID 30018341)
